nucleoside triphosphate diphosphatase activity
Bos taurus, Gene Ontology annotations

Catalysis of the reaction: a nucleoside triphosphate + H2O = a nucleotide + H+ + diphosphate.

Identifier: GO:0047429
Synonyms: nucleoside-triphosphate diphosphatase activity; nucleoside-triphosphate diphosphohydrolase activity; nucleoside-triphosphate pyrophosphatase activity
Parent terms: is a pyrophosphatase activity
Child terms with annotated genes: dUTP diphosphatase activity (2); 8-oxo-7,8-dihydroguanosine triphosphate pyrophosphatase activity (2); dATP diphosphatase activity (1); dITP diphosphatase activity (2); GTP diphosphatase activity (1); ITP diphosphatase activity (1); UTP diphosphatase activity (1); XTP diphosphatase activity (1); ATP diphosphatase activity (1); dCTP diphosphatase activity (1)
Aspect: molecular function
Evidence codes: IBA biological aspect of ancestor; IEA electronic annotation; ISS sequence or structural similarity

Genes annotated directly (4):
- DHX9 (DExH-box helicase 9): enables, IEA; ISS
- DCTPP1 (dCTP pyrophosphatase 1): enables, IEA; ISS
- ENPP3 (ectonucleotide pyrophosphatase/phosphodiesterase 3): enables, IEA; ISS; IBA
- ASMTL (acetylserotonin O-methyltransferase like): enables, IEA; IBA

Genes annotated directly: enables, IEA (4):
ENPP1, ITPA, LOC132344461, NUDT15

Further genes annotated to more specific terms (4):
A0ABI0P0L4, DUT, NUDT1, NUDT16
